# protein modification process

Organism: Mus musculus
Source: miEAA, miRPathDB GO Biological process mature

microRNAs (4):
mmu-miR-1191b-3p mmu-miR-1960 mmu-miR-206-3p mmu-miR-7650-3p
